Gene set: tumor necrosis factor receptor activity
Species: Homo sapiens
Database: Harmonizome dataset GO Molecular Function Annotations 2025
Link: http://amigo.geneontology.org/amigo/term/GO:0005031
Set type: molecular function
Association: gene-molecular function associations from curated gene annotations
Measurement: association by literature curation

Genes (9):
TNFRSF19 TNFRSF1B TNFRSF25 FASN TNFRSF14 EDA2R TNFRSF1A TNFRSF11A TNFRSF4
